# telomeric repeat DNA binding

Organism: Canis lupus familiaris
Source: Gene Ontology annotations
Aspect: molecular function
Evidence codes: IBA biological aspect of ancestor; IEA electronic annotation

Any molecular function by which a gene product interacts selectively and non-covalently with a telomeric DNA repeat sequence.

Genes annotated directly (3):
- ACD (ACD shelterin complex subunit and telomerase recruitment factor): enables, IEA; IBA
- XRCC5 (X-ray repair cross complementing 5): enables, IEA; IBA
- XRCC6 (X-ray repair cross complementing 6): enables, IEA; IBA

Genes annotated directly: enables, IEA (15):
- ZBTB10 (zinc finger and BTB domain containing 10)
- POT1 (protection of telomeres 1)
- SMG7 (SMG7 nonsense mediated mRNA decay factor)
- TP53BP1 (tumor protein p53 binding protein 1)
- UPF1 (UPF1 RNA helicase and ATPase)
- A0A8I3PUR5
- TERT (telomerase reverse transcriptase)
- NUCLEOLIN (nucleolin multifunctional protein)
- HMBOX1 (homeobox containing 1)
- CTC1 (CST telomere replication complex component 1)
- PIF1 (PIF1 5'-to-3' DNA helicase)
- TERF1 (telomeric repeat binding factor 1)
- TERF2 (telomeric repeat binding factor 2)
- HNRNPD (heterogeneous nuclear ribonucleoprotein D)
- UPF2 (UPF2 regulator of nonsense mediated mRNA decay)

Genes annotated directly: enables, IBA; IEA (8):
- SMG5 (SMG5 nonsense mediated mRNA decay factor)
- SMG6 (SMG6 nonsense mediated mRNA decay factor)
- STN1 (STN1 subunit of CST complex)
- TELO2 (telomere maintenance 2)
- TEN1 (TEN1 subunit of CST complex)
- TERF2IP (TERF2 interacting protein)
- TINF2 (TERF1 interacting nuclear factor 2)
- UPF3A (UPF3A regulator of nonsense mediated mRNA decay)

Further genes annotated to more specific terms (6):
PURA RAD50 NABP2 HNRNPA2B1 WRN BLM

Identifier: GO:0042162
Synonyms: telomeric repeat binding
Parent terms: is a sequence-specific DNA binding
Child terms with annotated genes: double-stranded telomeric DNA binding (7); single-stranded telomeric DNA binding (8); telomeric G-quadruplex DNA binding (2)
